GO term: UDP-glucose transmembrane transport
Species: Arabidopsis thaliana
Database: Gene Ontology annotations
Description: The process in which UDP-glucose is transported across a membrane.
Identifier: GO:0015786
Parent terms: is a pyrimidine nucleotide-sugar transmembrane transport
Aspect: biological process
Evidence codes: IBA biological aspect of ancestor; IDA direct assay; IEA electronic annotation

Genes annotated directly (4):
- AT1G77610 (EamA-like transporter family protein): involved in, IDA PMID:15456736
- UTr7 (UDP-N-acetylglucosamine (UAA) transporter family): acts upstream of or within, IDA PMID:22933714
- AT1G76670 (Nucleotide-sugar transporter family protein): involved in, IDA PMID:15456736
- AT1G06470 (Nucleotide/sugar transporter family protein): involved in, IBA

Genes annotated directly: involved in, IEA (4):
ALS3, GONST5, UTR1, UTR3
